microRNA set: NONHSAG033457
Species: Homo sapiens
Database: miEAA, NPInter mature

microRNAs (1):
- hsa-miR-138-2-3p
